# MP_INCREASED_CELL_PROLIFERATION

Organism: Mus musculus
Source: MSigDB 2026.2.Mm, Mammalian Phenotype Ontology

increase in the expansion rate of a cell population by cell division

Members (398):
2310065F04Rik, A4gnt, Abcb5, Abi3bp, Abl1, Acer1, Acp1, Ada, Adam17, Adra2b, Agr2, Aire, Aldh1b1, Aldh3a2, Alms1, Ambra1, Ang, Apaf1, Apc, Appl1, Arhgdib, Arhgef1, Asxl1, Atf4, Atr,
Axin2, B3gnt2, Babam1, Bag6, Bank1, Barx1, Bcl2, Bcl3, Birc2, Birc3, Bloc1s2, Brca1, Btla, Bub1b, Cacybp, Cadm1, Camk2a, Cant1, Card11, Card14, Cav1, Cblb, Cbx7, Ccdc80, Ccn3,
Ccne1, Ccr6, Cd209a, Cd209d, Cd22, Cd274, Cd276, Cd28, Cd300c2, Cd5, Cd59a, Cd72, Cd74, Cd81, Cd8a, Cdc25a, Cdkn1a, Cdkn1b, Cdkn2a, Cdkn2b, Cebpd, Chd4, Chrnb2, Chst14, Chst3,
Chuk, Cimap2, Cish, Cldn4, Clec4a2, Clspn, Cmah, Col17a1, Col1a1, Col9a1, Creb1, Crh, Crtam, Cst6, Ctla4, Ctsl, Cxadr, Cyld, Dapl1, Dck, Ddr1, Dgkz, Dguok, Dmrt1, Dok1,
Dok3, Dstn, Dtx1, Dusp14, Dusp22, Dusp4, Dusp5, E2f2, Ednrb, Eef1e1, Efemp2, Egr2, Ehd4, Eif2ak2, Elf4, En1, Entpd5, Erg, Esrp2, Ets1, F3, Fan1, Fas, Fasl, Fbxo4,
Fdxr, Fgfr1, Fgfr3, Fgl2, Flg, Foxo3, Foxp3, Gabpb2, Gadd45a, Gadd45b, Galnt1, Gapt, Gbe1, Gcgr, Gclm, Gcm1, Gdnf, Gipc1, Gja1, Gnai2, Gpr132, Gpr174, Gramd4, Grap, Grhl3,
Gt(ROSA)26Sor, Hdac2, Hint1, Hmgn1, Hmox1, Hnf1a, Hnrnpu, Hoxb3os, Hsd11b1, Hsh2d, Htatip2, Htr1b, Ifnb1, Ifng, Ifngr1, Igf2, Igha, Ighm, Ikzf1, Ikzf3, Il15ra, Il17a, Il17f, Il2, Il20rb,
Il27ra, Il31ra, Il6st, Ing1, Inha, Ip6k2, Irf6, Itgax, Itk, Jarid2, Jdp2, Jund, Kdf1, Kdm6b, Klf10, Kras, Krt16, Krt2, Krt7, Krt9, Laptm5, Lat, Lat2, Lats1, Lgals7,
Lgals9, Lif, Lrig1, Ltf, Lum, Lyn, Lztr1, Mag, Magt1, Map3k2, Map3k8, Map4k1, Mapk11, Mapk14, Mapk8, Mapt, Marchf7, Mark2, Matn4, Mbd2, Mbp, Mdm2, Mfng, Mir149, Mir184,
Mir185, Mks1, Mmp9, Mocos, Mog, Mpz, Mrps12, Mta2, Mtss1, Mtus1, Muc2, Mxi1, Myc, Myh11, Ncoa3, Ncoa5, Ndfip1, Ndrg2, Nfe2l2, Nfkb1, Nfkb2, Nfkbia, Niban3, Nkx3-1, Nono,
Nos2, Notch3, Nr0b1, Nr1h4, Nr4a1, Ntn4, Nup98, Nupr1, Ociad1, Oprm1, Otud7b, Pak2, Pald1, Paqr3, Parp14, Patz1, Pawr, Pcbp4, Pcsk2, Pdcd1, Pdgfra, Pgap3, Pgr, Phf14, Phf19,
Pik3cd, Pip, Pip4k2c, Pirb, Pkd1, Pkd2, Pkn1, Pkp3, Plcg2, Plcl2, Plg, Pml, Pmp22, Pomc, Pou2af1, Ppard, Pparg, Ppp3cb, Prdm11, Prkcd, Psmb11, Pten, Ptpn11, Ptpn22, Ptpn6,
Ptprf, Rangrf, Rarres1, Rassf5, Rassf9, Rb1, Rbl1, Rc3h1, Relb, Relt, Ret, Rgcc, Rhog, Rhoh, Ripply3, Rnf128, Rnf149, Robo1, Rpl27a, Rreb1, Rrm2b, Runx2, S1pr2, Sac3d1, Samsn1,
Sec61a1, Sell, Serpine2, Sesn1, Sfn, Sgpp1, Sh2b3, Sh2d1a, Sharpin, Shroom3, Siglech, Sit1, Ski, Slc26a3, Slc27a4, Slc30a2, Slc39a8, Slc8a1, Slpi, Slurp1, Slurp2, Sos1, Sostdc1, Sox13, Spi1,
Spin4, Spn, Spta1, Sptan1, St6galnac2, St8sia1, Stk17b, Stk4, Sulf1, Sulf2, Syk, Taf4, Tank, Tbc1d10c, Tbx1, Tcf3, Tespa1, Tgfbr2, Themis, Tigit, Timd4, Tnf, Tnfrsf13b, Tnfrsf14, Tnfrsf18,
Tnfrsf21, Tnfrsf9, Tnfsf13, Tnip1, Tob1, Traf1, Trim24, Trim30a, Trp53, Tspan32, Tulp3, Txnip, Tyrobp, Unc93b1, Urah, Usp11, Vcl, Vgll4, Vps25, Wdr13, Wipf1, Zbtb32, Zc3h12d

Exact source: MP:0000351
